# sensitive to chromium

Organism: Schizosaccharomyces pombe
Source: PomBase single-locus phenotype annotations

A phenotype observed in the vegetative growth phase of the life cycle in which cells show increased sensitivity to chromium ions. Cells stop growing (and may die) at a concentration of chromium ions that allows wild type cells to grow.

Genes whose perturbation gives this phenotype (80):
- apl5 (AP-3 adaptor complex subunit Apl5): apl5delta (deletion, competitive growth assay) PMID:30148840
- apl6 (AP-3 adaptor complex subunit Apl6): apl6delta (deletion, competitive growth assay) PMID:30148840
- apm3 (AP-3 adaptor complex subunit Apm3): apm3delta (deletion, competitive growth assay) PMID:30148840
- arp8 (Ino80 complex subunit Arp8): arp8delta (deletion, competitive growth assay) PMID:30148840
- brc1 (BRCT domain protein Brc1): brc1delta (deletion, competitive growth assay) PMID:30148840
- cds1 (replication checkpoint kinase cds1): cds1delta (deletion, competitive growth assay) PMID:30148840
- cgs2 (dual-specifity cAMP/cGMP phosphodiesterase Cgs2): cgs2delta (deletion, competitive growth assay) PMID:30148840
- chk1 (protein kinase Chk1): chk1delta (deletion, competitive growth assay) PMID:30148840
- cmb1 (cytosine-mismatch-binding protein 1): cmb1delta (deletion, competitive growth assay) PMID:30148840
- coq3 (hexaprenyldihydroxybenzoate methyltransferase Coq3): coq3delta (deletion, competitive growth assay) PMID:30148840
- coq8 (protein kinase COQ8): coq8delta (deletion, cell growth assay) PMID:21818608
- coq9 (ubiquinone biosynthesis protein Coq9): coq9delta (deletion, competitive growth assay) PMID:30148840
- crb2 (DNA repair protein): crb2delta (deletion, competitive growth assay) PMID:30148840
- csn1 (COP9/signalosome complex subunit Csn1): csn1delta (deletion, competitive growth assay) PMID:30148840
- csx1 (RNA-binding protein Csx1): csx1delta (deletion, competitive growth assay) PMID:30148840
- ctp1 (CtIP family endonuclease): ctp1delta (deletion, Co-immunoprecipitation experiment) PMID:30148840
- cuf1 (Cu-sensing transcription factor Cuf1): cuf1delta (deletion, competitive growth assay) PMID:30148840
- cys11 (cysteine synthase): cys11delta (deletion, competitive growth assay) PMID:30148840
- cys2 (homoserine O-acetyltransferase): cys2delta (deletion, competitive growth assay) PMID:30148840
- ddb1 (protein Ddb1): ddb1delta (deletion, competitive growth assay) PMID:30148840
- dps1 (decaprenyl diphosphate synthase subunit Dps1): dps1delta (deletion, competitive growth assay) PMID:30148840
- ent3 (ENTH/VHS domain-containing protein Ent3): ent3delta (deletion, competitive growth assay) PMID:30148840
- est1 (telomerase regulator Est1): est1delta (deletion, competitive growth assay) PMID:30148840
- fep1 (Fe-sensing transcription factor Fep1): fep1delta (deletion, competitive growth assay) PMID:30148840
- fma2 (methionine aminopeptidase Fma2): fma2delta (deletion, competitive growth assay) PMID:30148840
- gdh1 (NADP-specific glutamate dehydrogenase Gdh1): gdh1delta (deletion, competitive growth assay) PMID:30148840
- hap2 (Ino80 complex subunit): hap2delta (deletion, competitive growth assay) PMID:30148840
- hmt2 (sulfide-quinone oxidoreductase): hmt2delta (deletion, competitive growth assay) PMID:30148840
- hus1 (checkpoint clamp complex protein Hus1): hus1delta (deletion, competitive growth assay) PMID:30148840
- kha1 (potassium ion/proton antiporter Kha1): kha1delta (deletion, competitive growth assay) PMID:30148840
- leu5 (coenzyme A transporter): leu5delta (deletion, competitive growth assay) PMID:30148840
- mef2 (mitochondrial translation elongation factor G): gfm2delta (deletion, competitive growth assay) PMID:30148840
- met1 (uroporphyrin methyltransferase): met1delta (deletion, competitive growth assay) PMID:30148840
- met6 (homoserine O-acetyltransferase Met6): met6delta (deletion, competitive growth assay) PMID:30148840
- met8 (siroheme synthase): met8delta (deletion, competitive growth assay) PMID:30148840
- mrc1 (claspin): mrc1delta (deletion, competitive growth assay) PMID:30148840
- mug70 (protein mug70): mug70delta (deletion, competitive growth assay) PMID:30148840
- mus81 (Holliday junction resolvase subunit Mus81): mus81delta (deletion, competitive growth assay) PMID:30148840
- ngg1 (SAGA complex subunit Ngg1/Ada3): ngg1delta (deletion, competitive growth assay) PMID:30148840
- nht1 (Ino80 complex HMG box subunit Nht1): nht1delta (deletion, competitive growth assay) PMID:30148840
- pcr1 (DNA-binding transcription factor Pcr1): pcr1delta (deletion, competitive growth assay) PMID:30148840
- pka1 (cAMP-dependent protein kinase catalytic subunit Pka1): pka1delta (deletion, competitive growth assay) PMID:30148840
- pnk1 (DNA kinase/phosphatase Pnk1): pnk1delta (deletion, competitive growth assay) PMID:30148840
- pom152 (nucleoporin, transmembrane ring glycoprotein subunit Pom152): pom152delta (deletion, competitive growth assay) PMID:30148840
- ptn1 (phosphatidylinositol-3,4,5-trisphosphate3-phosphatase Ptn1): ptn1delta (deletion, competitive growth assay) PMID:30148840
- pvg5 (Golgi 4,6-pyruvylated galactose (PvGal) residue biosynthesis protein Pvg5): pvg5delta (deletion, competitive growth assay) PMID:30148840
- pyp1 (protein tyrosine phosphatase Pyp1): pyp1delta (deletion, competitive growth assay) PMID:30148840
- rad1 (checkpoint clamp complex protein Rad1): rad1delta (deletion, competitive growth assay) PMID:30148840
- rad13 (DNA repair nuclease Rad13): rad13delta (deletion, competitive growth assay) PMID:30148840
- rad16 (DNA repair endonuclease XPF): rad16delta (deletion, Co-immunoprecipitation experiment) PMID:30148840
- rad17 (RFC-like checkpoint protein Rad17): rad17delta (deletion, competitive growth assay) PMID:30148840
- rad24 (14-3-3 protein Rad24): rad24delta (deletion, competitive growth assay) PMID:30148840
- rad26 (ATR checkpoint kinase regulatory subunit Rad26): rad26delta (deletion, competitive growth assay) PMID:30148840
- rad3 (ATR checkpoint kinase Rad3): rad3delta (deletion, competitive growth assay) PMID:30148840
- rad51 (RecA family recombinase RAD51): rad51delta (deletion, competitive growth assay) PMID:30148840
- rad57 (DNA recombination mediator, RecA family ATPase Rad57/Rhp57): rad57delta (deletion, competitive growth assay) PMID:30148840
- rad9 (checkpoint clamp complex protein Rad9): rad9delta (deletion, competitive growth assay) PMID:30148840
- rav1 (RAVE complex subunit Rav1): rav1delta (deletion, competitive growth assay) PMID:30148840
- rav2 (RAVE complex subunit Rav2): rav2delta (deletion, competitive growth assay) PMID:30148840
- rmr1 (meiotic recombination protein): rmr1delta (deletion, competitive growth assay) PMID:30148840
- rtt109 (histone lysine acetyltransferase Rtt109): rtt109delta (deletion, competitive growth assay) PMID:30148840
- sgf73 (SAGA complex deubiquitinating submodule subunit Sgf73): sgf73delta (deletion, competitive growth assay) PMID:30148840
- sod2 (manganese superoxide dismutase): sod2delta (deletion, competitive growth assay) PMID:30148840
- SPOM_SPAC26H5.07C (seven transmembrane receptor protein): SPAC26H5.07cdelta (deletion, competitive growth assay) PMID:30148840
- SPOM_SPAC9G1.07 (Schizosaccharomyces specific protein): SPAC9G1.07delta (deletion, competitive growth assay) PMID:30148840
- sst4 (ESCRT 0 complex subunit sst4): sst4delta (deletion, competitive growth assay) PMID:30148840
- swd3 (Set1C complex WD repeat protein Swd3): swd3delta (deletion, competitive growth assay) PMID:30148840
- swi10 (DNA repair endonuclease non-catalytic (ERCC1) subunit Swi10): swi10delta (deletion, competitive growth assay) PMID:30148840
- tcg1 (single-stranded telomeric-binding protein Tgc1): tcg1delta (deletion, competitive growth assay) PMID:30148840
- tdp1 (tyrosyl-DNA phosphodiesterase 1): tdp1delta (deletion, competitive growth assay) PMID:30148840
- trt1 (telomerase reverse transcriptase Trt1): trt1delta (deletion, competitive growth assay) PMID:30148840
- ubp6 (ubiquitin hydrolase Ubp6): ubp6delta (deletion, competitive growth assay) PMID:30148840
- ubp8 (SAGA complex ubiquitin Ubp8): ubp8delta (deletion, competitive growth assay) PMID:30148840
- ubp9 (ubiquitin hydrolase Ubp9): ubp9delta (deletion, Co-immunoprecipitation experiment) PMID:30148840
- uge1 (UDP-glucose 4-epimerase Uge1): uge1delta (deletion, competitive growth assay) PMID:30148840
- vph2 (V-ATPase assembly protein): vph2delta (deletion, competitive growth assay) PMID:30148840
- vps20 (ESCRT-III subunit protein VPS20): vps20delta (deletion, competitive growth assay) PMID:30148840
- vps28 (ESCRT-I subunit protein VPS28): vps28delta (deletion, competitive growth assay) PMID:30148840
- vsl1 (SNARE protein Vam7): vsl1delta (deletion, competitive growth assay) PMID:30148840
- wdr7 (WDR7-like protein): wdr7delta (deletion, competitive growth assay) PMID:30148840

Identifier: FYPO:0003384
Synonyms: hypersensitive to chromium; sensitive to chromium during vegetative growth; sensitive to chromium ions
Parent terms: is a increased sensitivity to chemical during vegetative growth
